Organism: Drosophila melanogaster
Source: Gene Ontology annotations
Aspect: molecular function
Evidence codes: IDA direct assay

Genes annotated directly (1):
- Cyp6g2 (Cytochrome P450 6g2): enables, IDA PMID:38741075

GO term: methyl farnesoate epoxidase activity
Catalysis of the reaction: methyl (2E,6E)-farnesoate + O2 + reduced [NADPH--hemoprotein reductase] = H+ + H2O + juvenile hormone III + oxidized [NADPH--hemoprotein reductase].
Identifier: GO:0120511
Parent terms: is a oxidoreductase activity, acting on paired donors, with incorporation or reduction of molecular oxygen, reduced flavin or flavoprotein as one donor, and incorporation of one atom of oxygen
